retinol transmembrane transporter activity
Mus musculus, Gene Ontology annotations

Enables the transfer of retinol from one side of a membrane to the other. Retinol is vitamin A1, 2,6,6-trimethyl-1-(9'-hydroxy-3',7'-dimethylnona-1',3',5',7'-tetraenyl)cyclohex-1-ene, one of the three components that makes up vitamin A.

Identifier: GO:0034632
Synonyms: vitamin A1 transporter activity
Parent terms: is a alcohol transmembrane transporter activity; is a vitamin transmembrane transporter activity; is a lipid transmembrane transporter activity
Aspect: molecular function
Evidence codes: IEA electronic annotation; ISO sequence orthology; ISS sequence or structural similarity

Genes annotated directly (3):
- Rbp4 (retinol binding protein 4, plasma): enables, IEA
- Stra6l (STRA6-like): enables, IEA
- Stra6 (stimulated by retinoic acid gene 6): enables, IEA; ISS; ISO
